# regulation of myeloid cell differentiation (GO:0045637)

Organism: Danio rerio
Source: FishEnrichr library GO Biological Process GeneRIF
Set type: genes linked to the term through PubMed papers that mention both

Genes (12):
- irf6 (interferon regulatory factor 6)
- irf8 (interferon regulatory factor 8)
- ism1 (isthmin 1)
- jak2a (Janus kinase 2a)
- kdm6bb (lysine demethylase 6B b)
- LOC101885606 (uncharacterized LOC101885606)
- myd88 (MYD88 innate immune signal transduction adaptor)
- smyd5 (SMYD family member 5)
- sox4a (SRY-box transcription factor 4a)
- sp7 (Sp7 transcription factor)
- spi1b (Spi-1 proto-oncogene b)
- tbk1 (TANK-binding kinase 1)
